# hydatidiform mole, recurrent, 4

Organism: Homo sapiens
Source: GenCC gene-disease validity submissions

Genes (1):
- TOP6BL (TOP6B like initiator of meiotic double strand breaks): limited (autosomal recessive, Labcorp Genetics (formerly Invitae)) PMID:26917764 PMID:30388401

Identifier: MONDO:0032747
